Organism: Homo sapiens
Source: miEAA, miRTarBase mature

microRNAs (24):
hsa-miR-4741, hsa-miR-4690-3p, hsa-miR-378g, hsa-miR-5685, hsa-miR-3620-5p, hsa-miR-5001-5p, hsa-miR-4656, hsa-miR-4492, hsa-miR-324-3p, hsa-miR-1587, hsa-miR-4675, hsa-miR-6736-3p, hsa-miR-6720-5p, hsa-miR-4313, hsa-miR-766-3p, hsa-miR-361-3p, hsa-miR-4738-5p, hsa-miR-6849-3p, hsa-miR-6829-5p, hsa-miR-762, hsa-miR-4267, hsa-miR-1913, hsa-miR-6512-3p, hsa-miR-4498

microRNA set: UBALD2
